Organism: Bos taurus
Source: Gene Ontology annotations
Aspect: molecular function
Evidence codes: IBA biological aspect of ancestor; IEA electronic annotation; ISS sequence or structural similarity

Genes annotated directly (3):
- CFTR (CF transmembrane conductance regulator): enables, ISS
- SLC1A1 (solute carrier family 1 member 1): enables, IEA; ISS
- SLC26A10 (solute carrier family 26 member 10): enables, IBA

Genes annotated directly: enables, IEA (15):
CLCN7, SLC26A4, CLCN5, CLCN1, SLC26A3, CLCN4, CLCN3, CLCN6, SLC4A8, SLC25A14, CLCN2, UCP2, SLC4A1, SLC12A5, CLCNK

Further genes annotated to more specific terms (68):
SLC6A13, GABRB1, ANO2, GABRP, SLC6A12, GABRB2, CLIC5, BEST1, GABRA3, CLIC2, SLC12A7, SLC6A8, BEST3, PACC1, CLIC1, SLC12A6, ANO8, SLC18A2, SLC12A2, SLC26A5, SLC17A6, ANO1, GABRA5, SLC6A1, SLC12A1,
E1BHC0, SLC26A2, SLC6A11, CLCA1, SLC12A8, BEST4, SLC12A9, SLC6A4, CLCA4, CLCA3, SLC26A8, SLC26A7, SLC4A3, SLC6A3, GABRQ, TTYH1, ANO5, LOC784768, GABRA1, SLC12A3, GABRB3, SLC4A10, SLC12A4, TMC4, GLRA4,
SLC4A9, GABRR2, GABRG2, GLRB, SLC6A2, GLRA3, SLC17A7, BEST2, SLC6A6, TTYH2, SLC26A11, GABRR3, CLCA2, GLRA1, SLC4A2, TTYH3, CLCC1, CLIC4

GO term: chloride transmembrane transporter activity
Enables the transfer of chloride ions from one side of a membrane to the other.
Identifier: GO:0015108
Synonyms: chloride ion transmembrane transporter activity
Parent terms: is a monoatomic anion transmembrane transporter activity
Child terms with annotated genes: chloride channel activity (52); chloride:monoatomic cation symporter activity (20); chloride:proton antiporter activity (2); chloride:bicarbonate antiporter activity (13); sulfate:chloride antiporter activity (1)
